Organism: Homo sapiens
Source: DisGeNET, all sources
Class: Finding

Score 0.1 to 0.3 (41):
- SLC25A10 (solute carrier family 25 member 10)
- MT-ND1 (mitochondrially encoded NADH dehydrogenase 1)
- MT-ND2 (mitochondrially encoded NADH dehydrogenase 2)
- MT-ND3 (mitochondrially encoded NADH dehydrogenase 3)
- MT-TE (mitochondrially encoded tRNA glutamic acid)
- NDUFA1 (NADH:ubiquinone oxidoreductase subunit A1)
- NDUFA6 (NADH:ubiquinone oxidoreductase subunit A6)
- NDUFB3 (NADH:ubiquinone oxidoreductase subunit B3)
- NDUFB9 (NADH:ubiquinone oxidoreductase subunit B9)
- NDUFB10 (NADH:ubiquinone oxidoreductase subunit B10)
- NDUFS1 (NADH:ubiquinone oxidoreductase core subunit S1)
- NDUFS2 (NADH:ubiquinone oxidoreductase core subunit S2)
- NDUFS3 (NADH:ubiquinone oxidoreductase core subunit S3)
- NDUFV1 (NADH:ubiquinone oxidoreductase core subunit V1)
- NDUFS4 (NADH:ubiquinone oxidoreductase subunit S4)
- NDUFS6 (NADH:ubiquinone oxidoreductase subunit S6)
- NDUFS8 (NADH:ubiquinone oxidoreductase core subunit S8)
- NDUFV2 (NADH:ubiquinone oxidoreductase core subunit V2)
- TSFM (Ts translation elongation factor, mitochondrial)
- ISCU (iron-sulfur cluster assembly enzyme)
- TXN2 (thioredoxin 2)
- NDUFAF3 (NADH:ubiquinone oxidoreductase complex assembly factor 3)
- ACAD9 (acyl-CoA dehydrogenase family member 9)
- NDUFAF4 (NADH:ubiquinone oxidoreductase complex assembly factor 4)
- NDUFAF1 (NADH:ubiquinone oxidoreductase complex assembly factor 1)
- TIMMDC1 (translocase of inner mitochondrial membrane domain containing 1)
- NDUFB11 (NADH:ubiquinone oxidoreductase subunit B11)
- FOXRED1 (FAD dependent oxidoreductase domain containing 1)
- TRMU (tRNA mitochondrial 2-thiouridylase)
- TMEM126B (transmembrane protein 126B)
- NDUFAF5 (NADH:ubiquinone oxidoreductase complex assembly factor 5)
- CARS2 (cysteinyl-tRNA synthetase 2, mitochondrial)
- NUBPL (NUBP iron-sulfur cluster assembly factor, mitochondrial)
- ASXL3 (ASXL transcriptional regulator 3)
- NDUFAF2 (NADH:ubiquinone oxidoreductase complex assembly factor 2)
- SLC25A26 (solute carrier family 25 member 26)
- MTFMT (mitochondrial methionyl-tRNA formyltransferase)
- EARS2 (glutamyl-tRNA synthetase 2, mitochondrial)
- NDUFA11 (NADH:ubiquinone oxidoreductase subunit A11)
- IBA57 (iron-sulfur cluster assembly factor IBA57)
- NDUFS7 (NADH:ubiquinone oxidoreductase core subunit S7)

Disease: Decreased activity of mitochondrial complex I
UMLS: C2677650
